Compound: MEBUFOTENIN
Species: Homo sapiens
Database: Probes & Drugs

Targets (34):
- ADRA2A (adrenoceptor alpha 2A): biochemical pActivity 5.72
- HTR2B (5-hydroxytryptamine receptor 2B): biochemical pActivity 6.41
- HTR1E (5-hydroxytryptamine receptor 1E): agonist; biochemical pActivity 6.2
- HTR3A (5-hydroxytryptamine receptor 3A): biochemical pActivity 7.1
- HTR6 (5-hydroxytryptamine receptor 6): biochemical pActivity 7.1
- NISCH (nischarin): biochemical pActivity 5.6
- SLC6A2 (solute carrier family 6 member 2): biochemical pActivity 5.54
- CYP1A2 (cytochrome P450 family 1 subfamily A member 2): biochemical pActivity 4.8
- L3MBTL1 (L3MBTL histone methyl-lysine binding protein 1): biochemical pActivity 4.5
- DRD2 (dopamine receptor D2): biochemical pActivity 5.45
- MTNR1A (melatonin receptor 1A): cellular pActivity 6.64
- ADRA2B (adrenoceptor alpha 2B): biochemical pActivity 5.58
- CYP2D6 (cytochrome P450 family 2 subfamily D member 6 (gene/pseudogene)): biochemical pActivity 4.7
- DRD1 (dopamine receptor D1): biochemical pActivity 7.1
- HTR4 (5-hydroxytryptamine receptor 4): biochemical pActivity 7.1
- MTNR1B (melatonin receptor 1B): cellular pActivity 7.38
- HTR3E (5-hydroxytryptamine receptor 3E): biochemical pActivity 7.1
- CPT2 (carnitine palmitoyltransferase 2): biochemical pActivity 6.3
- HTR7 (5-hydroxytryptamine receptor 7): agonist; biochemical pActivity 7.52
- HTR3D (5-hydroxytryptamine receptor 3D): biochemical pActivity 7.1
- ADRA2C (adrenoceptor alpha 2C): biochemical pActivity 6.29
- HTR1B (5-hydroxytryptamine receptor 1B): biochemical pActivity 6.26
- HTR1A (5-hydroxytryptamine receptor 1A): agonist; biochemical pActivity 7.55; cellular pActivity 7.96
- HTR3C (5-hydroxytryptamine receptor 3C): biochemical pActivity 7.1
- HTR5BP (5-hydroxytryptamine receptor 5B, pseudogene): biochemical pActivity 7.08
- DRD4 (dopamine receptor D4): biochemical pActivity 5.51
- HTR1D (5-hydroxytryptamine receptor 1D): biochemical pActivity 7.19
- HTR1F (5-hydroxytryptamine receptor 1F): biochemical pActivity 7.19
- HTR5A (5-hydroxytryptamine receptor 5A): biochemical pActivity 7.1
- HTR3B (5-hydroxytryptamine receptor 3B): biochemical pActivity 7.1
- ACHE (acetylcholinesterase (Yt blood group)): biochemical pActivity 4.85
- SLC6A4 (solute carrier family 6 member 4): biochemical pActivity 5.42
- HTR2A (5-hydroxytryptamine receptor 2A): biochemical pActivity 6.41
- HTR2C (5-hydroxytryptamine receptor 2C): biochemical pActivity 6.41
